Organism: Homo sapiens
Source: Harmonizome dataset Reactome Pathways 2024
Set type: pathway
Association: protein-pathway associations from curated pathways
Measurement: association by literature curation

Genes (29):
CSTF2T, NCBP1, SNRPF, CSTF3, CPSF3, CPSF6, CPSF7, NUDT21, WDR33, CPSF2, SLBP, CSTF1, CPSF4, CSTF2, LSM10, SNRPE, SYMPK, ZNF473, PABPN1, CLP1, LSM11, SNRPB, NCBP2, PAPOLA, SNRPG,
PCF11, FIP1L1, CPSF1, SNRPD3

Set: Processing of Capped Intronless Pre-mRNA
Link: https://reactome.org/PathwayBrowser/#/R-HSA-75067
